meiotic spindle midzone assembly
Drosophila melanogaster, Gene Ontology annotations

The formation of the spindle midzone, the area in the center of the spindle where the spindle microtubules from opposite poles overlap, as a part of the process of meiosis.

Identifier: GO:0051257
Synonyms: meiotic spindle midzone biogenesis; meiotic spindle midzone biosynthesis; meiotic spindle midzone formation; spindle midzone assembly involved in meiosis; spindle midzone biogenesis involved in meiosis; spindle midzone biosynthesis involved in meiosis
Parent terms: is a spindle midzone assembly; is a meiotic cell cycle process; part of meiotic nuclear division
Aspect: biological process
Evidence codes: IBA biological aspect of ancestor; IDA direct assay; IMP mutant phenotype; NAS non-traceable author statement

Genes annotated directly (6):
- aurB (aurora B): involved in, NAS PMID:18268101
- aust (australin): involved in, NAS PMID:18268101
- Det (Deterin): involved in, NAS PMID:18268101
- Incenp (Inner centromere protein): involved in, NAS PMID:18268101; IMP PMID:18755775; IBA
- polo (polo): involved in, IMP PMID:9813088
- sub (subito): involved in, IDA PMID:16055508

Complexes and other annotated entities (1):
- Chromosomal passenger complex, meiotic variant: involved in, NAS PMID:18268101
